GO term: 25-hydroxycholesterol 7-alpha-hydroxylase activity
Species: Homo sapiens
Database: Gene Ontology annotations
Description: Catalysis of the reactions: 25-hydroxycholesterol + O2 + reduced [NADPH--hemoprotein reductase] = 7alpha,25-dihydroxycholesterol + H+ + H2O + oxidized [NADPH--hemoprotein reductase]. Also converts (25R)-cholest-5-ene-3beta,26-diol to (25R)-cholest-5-en-3beta,7alpha,26-triol.
Identifier: GO:0033783
Parent terms: is a steroid 7-alpha-hydroxylase activity; is a oxidoreductase activity, acting on paired donors, with incorporation or reduction of molecular oxygen, reduced flavin or flavoprotein as one donor, and incorporation of one atom of oxygen
Aspect: molecular function
Evidence codes: EXP inferred from experiment; IEA electronic annotation

Genes annotated directly (1):
- CYP7B1 (cytochrome P450 family 7 subfamily B member 1): enables, EXP PMID:10588945; EXP PMID:9802883; IEA
